# cytokinin transport

Organism: Arabidopsis thaliana
Source: Gene Ontology annotations
Aspect: biological process
Evidence codes: IDA direct assay; IMP mutant phenotype

The directed movement of cytokinins, a class of adenine-derived compounds that can function in plants as growth regulators, into, out of or within a cell, or between cells, by means of some agent such as a transporter or pore.

Genes annotated directly (3):
- ABCG14 (ATP-binding cassette 14): involved in, IMP PMID:24513716; IMP PMID:24778257; IMP PMID:28398838
- PUP1 (purine permease 1): acts upstream of or within, IDA PMID:12662305
- PUP14 (purine permease 14): acts upstream of or within, IDA PMID:27701112

Identifier: GO:0010184
Parent terms: is a hormone transport
